Organism: Mus musculus
Source: Gene Ontology annotations
Aspect: biological process
Evidence codes: IEA electronic annotation; ISO sequence orthology

Genes annotated directly (1):
- Pon1 (paraoxonase 1): involved in, IEA; ISO

Further genes annotated to more specific terms (208):
Abcd1, Abhd12, Abhd12b, Abhd16a, Abhd16b, Abhd6, Acat1, Acot2, Acot7, Ada, Adpgk, Aldoa, Aldoart2, Aldob, Aldoc, Alpi, Ampd3, Angptl3, Aox1, Apoa2, Art2b, Asah1, Bcl2l13, Bpgm, Cant1,
Cda, Cnp, Col6a1, Dctpp1, Dera, Dnph1, Dpyd, Dpys, Dut, Eno1, Eno2, Eno3, Eno4, Enpp1, Enpp2, Enpp5, Enpp7, Entpd1, Entpd2, Entpd3, Entpd4, Entpd5, Entpd6, Entpd7, Entpd8,
Ep300, Etnppl, Fabp1, Fhit, Fitm2, Fkrp, Foxk1, Foxk2, Gale, Galk1, Galt, Gapdh, Gapdhrt, Gapdhrt2, Gapdhs, Gck, Gda, Gdpd1, Gdpd3, Gmpr2, Gnat1, Gpcpd1, Gpd1, Gpd1l, Gpi1,
Gpr87, Hddc2, Hint1, Hk1, Hk2, Hk3, Hkdc1, Hprt1, Hspa12a, Inpp5f, Itpa, Khk, Lipa, Lipc, Mfsd8, Mlycd, Mmut, Mpi, Mttp, Ncf1, Ncf2, Nme1, Nnmt, Nt5c, Nt5c1a,
Nt5c1b, Nt5c2, Nt5c3, Nt5e, Nt5el, Nt5m, Ntsr1, Nudt10, Nudt11, Nudt12, Nudt15, Nudt16, Nudt17, Nudt18, Nudt19, Nudt3, Nudt4, Nudt5, Nudt7, Nudt8, Nudt9, Pank4, Parp14, Pde10a, Pde1a,
Pde2a, Pde4a, Pde4b, Pde4c, Pde4d, Pde5a, Pde7a, Pde7b, Pde8a, Pde8b, Pde9a, Pdxp, Pemt, Pfkfb1, Pfkfb2, Pfkfb3, Pfkfb4, Pfkl, Pfkm, Pfkp, Pgam1, Pgam2, Pgk1, Pgk2, Pklr,
Pkm, Pla2g10, Pla2g15, Pla2g1b, Pla2g2c, Pla2g4a, Pla2g4b, Pla2g4c, Pla2g4d, Pla2g4e, Pla2g4f, Pla2g5, Pla2g6, Pla2g7, Plb1, Plcb1, Plcb3, Plcg1, Plcg2, Pld1, Pld2, Plpp6, Pnliprp2, Pnp, Pnpla7,
Pnpla8, Prdx6, Prdx6b, Psap, Pten, Ran, Rasl2-9, Samhd1, Sarm1, Sirt6, Smpd1, Smpd2, Smpd3, Smpd4, Smpd5, Smpdl3b, Synj1, Synj2, Tkfc, Tpi1, Tymp, Ucp2, Uox, Upb1, Upp1,
Upp2, Urad, Urah, Vcp, Vnn1, Xdh, Xpo4, Yap1

GO term: organophosphate catabolic process
The chemical reactions and pathways resulting in the breakdown of organophosphates, any phosphate-containing organic compound.
Identifier: GO:0046434
Synonyms: organophosphate breakdown; organophosphate catabolism; organophosphate degradation
Parent terms: is a catabolic process; is a organophosphate metabolic process
Child terms with annotated genes: phospholipid catabolic process (51); pyridoxal 5'-phosphate catabolic process (1); glycerol-3-phosphate catabolic process (2); deoxyribose phosphate catabolic process (28); inositol phosphate catabolic process (7); nucleoside phosphate catabolic process (150)
